Disease: seborrheic dermatitis
Species: Homo sapiens
Database: Rat Genome Database disease ontology annotations
Description: A dermatitis that is an inflammatory skin condition resulting in flaky, white to yellowish scales on oily areas such as the scalp or inside the ear, which is caused due to a combination of an over production of skin oil and irritation from a yeast Malassezia furfur. The symptoms include itching, skin lesions and scales, redness, plaques and hair loss.
Identifier: DOID:8741
Synonyms: Dermatitis Seborrheica; Seborrhea; Seborrheic Dermatitides; Seborrhoeic dermatitis; Seborrhoeic eczema; skin seborrheic
Parent terms: is a dermatitis; is a Eczematous Skin Diseases; is a Papulosquamous Skin Diseases; is a sebaceous gland disease
Child terms with annotated genes: Ichthyosis Hystrix, Curth Macklin Type (1)
Evidence codes: IAGP association of genotype and phenotype; IDA direct assay; IEP expression pattern

Genes annotated directly (10):
- DOCK8 (dedicator of cytokinesis 8): IAGP from ClinVar PMID:25741868
- ABCC9 (ATP binding cassette subfamily C member 9): IAGP from ClinVar PMID:22608503
- SBDS (SBDS ribosome maturation factor): IAGP from ClinVar PMID:12496757
- CSNK2A1 (casein kinase 2 alpha 1): IAGP from ClinVar
- DYNC2I1 (dynein 2 intermediate chain 1): IAGP from ClinVar PMID:25741868
- CAT (catalase): IEP PMID:24001414
- TBCK (TBC1 domain containing kinase): IAGP from ClinVar PMID:25741868
- NARS2 (asparaginyl-tRNA synthetase 2, mitochondrial): IAGP from ClinVar PMID:25741868
- NEXMIF (neurite extension and migration factor): IAGP from ClinVar PMID:25741868
- TLR2 (toll like receptor 2): treatment, IDA PMID:21566548

Further genes annotated to more specific terms (1):
KRT1
